irak
Homo sapiens, Harmonizome dataset GeneRIF Biological Term Annotations

Set type: biological term
Association: gene-biological term associations from literature-supported statements describing functions of genes
Measurement: association by literature curation

Genes (13):
- CXCL8 (C-X-C motif chemokine ligand 8)
- IL1A (interleukin 1 alpha)
- IRAK1 (interleukin 1 receptor associated kinase 1)
- IRAK4 (interleukin 1 receptor associated kinase 4)
- MAP3K7 (mitogen-activated protein kinase kinase kinase 7)
- MAPK1 (mitogen-activated protein kinase 1)
- MYD88 (MYD88 innate immune signal transduction adaptor)
- NFKB1 (nuclear factor kappa B subunit 1)
- PELI1 (pellino E3 ubiquitin protein ligase 1)
- PELI3 (pellino E3 ubiquitin protein ligase family member 3)
- TLR9 (toll like receptor 9)
- TRAF6 (TNF receptor associated factor 6)
- UNC5CL (unc-5 family C-terminal like)
